TG(18:2(9Z,12Z)/20:3(5Z,8Z,11Z)/20:4(5Z,8Z,11Z,14Z))
Homo sapiens, Harmonizome dataset HMDB Metabolites of Enzymes

Link: http://www.hmdb.ca/metabolites/HMDB52580
Set type: metabolite
Association: protein-metabolite associations by manual literature curation
Measurement: association by literature curation

Genes (34):
APOA1, PNLIP, PNPLA4, PNLIPRP1, APOE, LIPG, APOA4, MOGAT2, MOGAT1, DGAT2, LPL, CETP, CPT1B, CD36, APOB, SLC27A1, APOC3, MOGAT3, CPT2, LIPE, LIPA, MTTP, PNLIPRP2, LIPF, LIPC,
CES1, DGAT1, CPT1A, PNPLA3, P4HB, PLB1, APOA5, MGLL, CEL
